# regulation of morphogenesis of a branching structure

Organism: Rattus norvegicus
Source: Gene Ontology annotations
Aspect: biological process
Evidence codes: IEA electronic annotation; ISO sequence orthology; ISS sequence or structural similarity

Any process that modulates the rate, frequency, or extent of branching morphogenesis, the process in which the anatomical structures of branches are generated and organized.

Genes annotated directly (5):
- Bmp4 (bone morphogenetic protein 4): acts upstream of or within, ISO
- Fgfr2 (fibroblast growth factor receptor 2): acts upstream of or within, ISO
- Gdnf (glial cell derived neurotrophic factor): acts upstream of or within, ISO | involved in, ISS
- Pgf (placental growth factor): acts upstream of or within, ISO
- Tgfb1 (transforming growth factor, beta 1): involved in, IEA

Further genes annotated to more specific terms (63):
Abl1 Agt Agtr1a Agtr1b Agtr2 Ar Asz1 Bcl11a Bmp7 Btbd7 Cav3 Cdh1 Cpe Ctnnb1 Ctnnd1 Esr1 Etv5 Fgf10 Fgf2 Fgf7 Fgfr1 Fkbpl Grem1 Hgf Hnrnpk
Hoxb7 Hoxd13 Il1b Lgr4 Lhx1 Lrrk2 Maged1 Map3k13 Mdk Mecp2 Met Nog Ntn4 Pax2 Pdgfa Pdgfra Phb2 Rtn4 Rxra Sall1 Sfrp1 Shh Shox2 Sirt6 Six1
Six2 Six4 Smo Snai2 Sox8 Sox9 Sulf1 Tacstd2 Tnf Vegfa Wnt2 Wnt2b Wnt5a

Identifier: GO:0060688
Parent terms: is a regulation of anatomical structure morphogenesis; is a regulation of multicellular organismal process
Regulates: regulates morphogenesis of a branching structure
Child terms with annotated genes: regulation of prostatic bud formation (6); regulation of branching involved in prostate gland morphogenesis (6); regulation of branching involved in salivary gland morphogenesis (11); regulation of branching involved in mammary gland duct morphogenesis (5); regulation of branching involved in lung morphogenesis (8); regulation of branching involved in ureteric bud morphogenesis (24); regulation of blood vessel branching (8); regulation of branching morphogenesis of a nerve (9)
